Phenotype: small cell
Species: Schizosaccharomyces pombe
Database: PomBase single-locus phenotype annotations
Description: A cell morphology phenotype in which a cell has an abnormally low volume.
Identifier: FYPO:0000023
Synonyms: decreased cell size; reduced cell size
Parent terms: is a abnormal cell size
Child terms with annotated genes: small spores (11); small vegetative cell (114)

Genes whose perturbation gives this phenotype (2):
- gls1 (glucosidase I Gls1): gls1delta (deletion, microscopy) PMID:30389790
- pos5 (NADH kinase Pos5): pos5delta (deletion, microscopy) PMID:41926382

Further genes annotated to more specific terms (124):
- ace2 (DNA-binding transcription factor Ace2)
- act1 (actin)
- alp41 (GTP-binding protein involved in beta-tubulin folding Alp41)
- arh1 (mitochondrial)
- asa1 (ASTRA-associated protein 1 Asa1)
- atf1 (Atf-CREB family transcription factor Atf1)
- cab4 (cytidylyltransferase)
- cbf11 (DNA-binding transcription factor, CBF1/Su(H)/LAG-1 family Cbf11)
- cbf12 (DNA-binding transcription factor, CBF1/Su(H)/LAG-1 family Cbf12)
- cdc2 (cyclin-dependent protein kinase Cdk1/Cdc2)
- cdc25 (protein tyrosine phosphatase Cdc25)
- cdr1 (serine/threonine protein kinase (NIM1 family) Cdr1/Nim1)
- cdr2 (serine/threonine protein kinase Cdr2)
- cig1 (G1/S-specific B-type cyclin Cig1)
- cig2 (G1/S-specific B-type cyclin Cig2)
- cka1 (serine/threonine protein kinase Cka1)
- clp1 (Cdc14 family protein phosphatase Clp1)
- cpc2 (40S ribosomal protein RACK1)
- cyr1 (adenylate cyclase)
- dml1 (GTPase dml1)
- efm2 (methyltransferase Rrg1)
- fkh2 (DNA-binding forkhead transcription factor Fkh2)
- git1 (C2 domain protein Git1)
- git3 (G-protein-coupled receptor Git3)
- git5 (G protein beta subunit Git5)
- git7 (co-chaperone Git7)
- gpa2 (heterotrimeric G protein alpha-2 subunit Gpa2)
- gpt1 (UDP-glucose--glycoprotein glucosyltransferase Gpt1)
- grx4 (CIA machinery monothiol glutaredoxin Grx4)
- gyp3 (GTPase-activating protein Gyp3)
- hhp2 (serine/threonine protein kinase (CK1 family) Hhp2)
- hsp9 (lipid-binding protein Hsp9)
- hsp90 (Hsp90 chaperone)
- int6 (translation initiation factor)
- its8 (pig-N family GPI synthesis protein)
- lac1 (sphingosine N-acyltransferase Lac1)
- lkh1 (dual-specificity)
- loz1 (zf-C2H2 type transcription factor)
- mak1 (phosphorelay sensor kinase Mak1)
- mas5 (DNAJ domain-containing protein Mas5)
- mcs4 (response regulator Mcs4)
- mei4 (DNA-binding forkhead transcription factor, meiotic Mei4)
- mip1 (WD repeat-containing protein)
- mis3 (rRNA-processing protein Mis3)
- mob2 (protein kinase activator Mob2)
- mug27 (protein kinase Mug27/Slk1)
- mug28 (RNA-binding protein Mug28, implicated in mRNA processing)
- nif1 (SEL1/TPR repeat protein, protein kinase inhibitor Nif1)
- nud3 (nuclear movement protein nudc)
- nup211 (nucleoporin nup211)
- pab1 (serine/threonine protein phosphatase PP2A regulatory subunit B-55 Pab1)
- pab2 (poly(A)-binding protein Pab2)
- par1 (serine/threonine protein phosphatase PP2A regulatory subunit B-56 Par1)
- pck2 (protein kinase C Pck2)
- pik3 (phosphatidylinositol 3-kinase Pik3)
- pka1 (cAMP-dependent protein kinase catalytic subunit Pka1)
- plb1 (lysophospholipase 1)
- plo1 (Polo kinase Plo1)
- pmo25 (mo25 family protein Pmo25)
- pol1 (DNA-directed DNA polymerase alpha catalytic subunit POL1)
- pom1 (DYRK family cell polarity protein kinase Pom1)
- pop23 (Rnase P/MRP subunit)
- pop4 (Rnase P/MRP subunit)
- pop5 (Rnase P/MRP subunit Pop5)
- pop7 (Rnase P/MRP subunit Pop7)
- pos1 (protein Pos1)
- ppa2 (serine/threonine protein phosphatase PP2A catalytic subunit Ppa2)
- ppk18 (serine/threonine protein kinase Ppk18)
- prp2 (U2 small nuclear RNA auxiliary factor small subunit, U2AF-59)
- psy1 (plasma membrane SNARE Psy1)
- ptc3 (protein phosphatase PP2C catalytic subunit Ptc3)
- pyp1 (protein tyrosine phosphatase Pyp1)
- pyp2 (protein tyrosine phosphatase Pyp2)
- pyp3 (protein tyrosine phosphatase Pyp3)
- rad24 (14-3-3 protein Rad24)
- rad3 (ATR checkpoint kinase Rad3)
- rax2 (cell polarity factor Rax2)
- rgf3 (RhoGEF for Rho1, Rgf3)
- rho1 (Rho family GTPase Rho1)
- rna14 (cleavage and polyadenylation specificity factor complex subunit Rna14)
- rnc1 (RNA-binding protein Rnc1)
- rpr2 (RNase P subunit Rpr2)
- rrp1402 (ribosome biogenesis protein Rrp14-C)
- sak1 (DNA-binding transcription factor Sak1)
- sck2 (serine/threonine protein kinase S6K family Sck2)
- sen34 (tRNA-splicing endonuclease catalytic subunit Sen34)
- sen54 (tRNA-splicing endonuclease subunit Sen54)
- sgf73 (SAGA complex deubiquitinating submodule subunit Sgf73)
- shk1 (PAK-like kinase Shk1)
- sid2 (serine/threonine protein kinase (NDR family) Sid2)
- skb1 (protein arginine N-methyltransferase Skb1)
- ski3 (Ski complex TPR repeat subunit Ski3)
- smb1 (Sm snRNP core protein Smb1)
- snf22 (SWI/SNF ATP-dependent chromatin remodeler Snf22)
- snf5 (SWI/SNF complex subunit Snf5)
- sol1 (SWI/SNF complex subunit Sol1)
- spo3 (sporulation protein Spo3)
- SPOM_SPAC27E2.03C (Obg-like ATPase)
- SPOM_SPBC409.08 (spermine family transporter)
- SPOM_SPCC18.17C (proteasome non-ATPase regulatory subunit)
- SPOM_SPNCRNA.819 (ncRNA)
- SPOM_SPNCRNA.989 (ncRNA)
- srk1 (MAPK-activated protein kinase Srk1)
- ssp1 (calcium/calmodulin-dependent (CaMKK) protein kinase Ssp1)
- sty1 (mitogen-activated protein kinase Sty1)
- syb1 (synaptobrevin family receptor)
- tad2 (tRNA specific adenosine-34 deaminase subunit Tad2)
- tad3 (tRNA-specific adenosine deaminase subunit Tad3)
- tco89 (TORC1 subunit Tco89)
- tht1 (nuclear membrane protein Tht1)
- tor2 (TORC1 serine/threonine protein kinase Tor2)
- trm7 (tRNA 2'-O-ribose methyltransferase)
- tsc2 (Rheb GAP, tuberin Tsc2)
- tti1 (TTT co-chaperone complex, armadillo-type fold subunit Tti1)
- vps17 (retromer complex subunit Vps17)
- vps5 (retromer complex subunit Vps5)
- vrg4 (GDP-mannose transporter Vrg4)
- wat1 (TOR complex subunit Wat1)
- wee1 (protein kinase Wee1)
- wis1 (mitogen-activated protein kinase kinase Wis1)
- ypa2 (serine/threonine-protein phosphatase 2A activator 2)
- ypt5 (GTPase Ypt5)
- ypt7 (GTPase Ypt7)
- zfs1 (zinc finger protein)
